GO term: growth plate cartilage development
Species: Gallus gallus
Database: Gene Ontology annotations
Description: The process whose specific outcome is the progression of the cartilage that will provide a scaffold for mineralization of endochondral bones as they elongate or grow.
Identifier: GO:0003417
Parent terms: is a cartilage development involved in endochondral bone morphogenesis; is a connective tissue development; part of endochondral bone growth
Child terms with annotated genes: growth plate cartilage chondrocyte differentiation (7); growth plate cartilage chondrocyte proliferation (4); growth plate cartilage morphogenesis (1)
Aspect: biological process
Evidence codes: IDA direct assay; IEA electronic annotation

Genes annotated directly (2):
- ANXA2 (annexin A2): involved in, IDA PMID:10956650
- NPR2 (natriuretic peptide receptor 2): involved in, IEA

Further genes annotated to more specific terms (10):
A0A8V0ZYL9, ATF2, CER1, CTDSPL2, NPPC, SDC3, SHH, SOX9, STC1, TSKU
